regulation of postsynaptic cytosolic calcium ion concentration
Bos taurus, Gene Ontology annotations

Any process that regulates the concentration of calcium in the postsynaptic cytosol.

Identifier: GO:0099566
Synonyms: regulation of postsynaptic cytosolic calcium levels
Parent terms: is a regulation of cytosolic calcium ion concentration
Aspect: biological process
Evidence codes: IEA electronic annotation

Genes annotated directly: involved in, IEA (5):
- A0AAA9S9T4
- ATP2B2 (ATPase plasma membrane Ca2+ transporting 2)
- CALB1 (calbindin 1)
- SYNPO (synaptopodin)
- WNT5A (Wnt family member 5A)
